# PD217148

Organism: Homo sapiens
Source: Probes & Drugs

Targets (4):
- CA1 (carbonic anhydrase 1): biochemical pActivity 6.99
- CA12 (carbonic anhydrase 12): biochemical pActivity 8.1
- CA2 (carbonic anhydrase 2): biochemical pActivity 8.1
- CA9 (carbonic anhydrase 9): biochemical pActivity 8.33
